GO term: antigen processing and presentation of endogenous peptide antigen via MHC class I via ER pathway, TAP-independent
Species: Rattus norvegicus
Database: Gene Ontology annotations
Description: The process in which an antigen-presenting cell expresses a peptide antigen of endogenous origin on its cell surface in association with an MHC class I protein complex following intracellular transport via a TAP-independent ER pathway. The peptide is typically a fragment of a larger endogenous protein which has been degraded within the cell and becomes associated with the MHC class I molecule in the ER following transport from the cytosol via a TAP-independent pathway. Class I here refers to classical class I molecules.
Identifier: GO:0002486
Synonyms: endogenous peptide antigen processing and presentation via MHC class I via ER pathway, TAP-independent; TAP-independent antigen processing and presentation of endogenous peptide antigen via MHC class I via ER pathway; TAP-independent endogenous peptide antigen processing and presentation via MHC class I via ER pathway
Parent terms: is a antigen processing and presentation of endogenous peptide antigen via MHC class I via ER pathway
Aspect: biological process
Evidence codes: IBA biological aspect of ancestor; ISO sequence orthology

Genes annotated directly (1):
- RT1-CE16 (RT1 class I, locus CE16): involved in, ISO

Genes annotated directly: involved in, IBA (11):
H60al, RT1-M1-5, RT1-A, Raet1ll1, RT1-M6-2, H2-m10.6l, Azgp1, RT1-M2, LOC120093164, RT1-A2, Raet1l
